Organism: Caenorhabditis elegans
Source: Gene Ontology annotations
Aspect: molecular function
Evidence codes: IEA electronic annotation

Genes annotated directly: enables, IEA (24):
idh-1 phdh-1 gpd-1 parp-1 idha-1 sqv-4 sir-2.3 gas-1 gpd-3 idhg-2 idhg-1 idhb-1 B0250.5 gpdh-2 men-1 idh-2 nuo-1 gpdh-1 ctbp-1 htip-2 sir-2.2 gpd-2 nduf-2.2 gpd-4

Further genes annotated to more specific terms (13):
B0272.3, ech-1.1, ech-1.2, ech-8, ech-9, F21C10.10, F54C8.1, hacd-1, qdpr-1, sir-2.1, sir-2.4, sqv-1, Y71F9B.9

GO term: NAD binding
Binding to nicotinamide adenine dinucleotide, a coenzyme involved in many redox and biosynthetic reactions; binding may be to either the oxidized form, NAD+, or the reduced form, NADH.
Identifier: GO:0051287
Synonyms: nicotinamide adenine dinucleotide binding
Parent terms: is a adenyl nucleotide binding
Child terms with annotated genes: NAD+ binding (14); NADH binding (1)
